# pelvic inflammatory disease

Organism: Homo sapiens
Source: Harmonizome dataset DISEASES Text-mining Gene-Disease Association Evidence Scores
Set type: disease
Association: gene-disease associations from automated text-mining of biomedical literature
Measurement: association by text-mining

Genes (115):
MAPT HSPD1 CRP PID1 TIRAP TLR6 CEP104 CETN1 BRD2 MTMR12 CD4 TLR1 MED25 IGSF6 TLR2 OR10T2 CSNK1D CD79A CHRFAM7A SLC75A1 ACSBG1 TRHDE P2RY14 MAD2L2 BNIP2
RRS1 NSD2 OVGP1 FES PRAMEF6 DEFB1 CXCL1 GIN1 TLR4 PLAAT4 WFDC2 NHERF2 GAS6 TPPP CYP11B1 TARDBP PTS GSK3A HTR1F UBQLN2 MAPK10 CSPG5 PLCB1 CASP14 PIWIL1
TNF DCPS NPTN OR4F29 CD59 RD3 LARS1 CD3E CAPNS1 ANXA2 STING1 ITGA2 CRYAB ESCO2 EZR GNRH1 DHDH THEM4 BAG3 IRGM CLEC3B HBD ROM1 ASGR2 BAK1
ANXA4 ASGR1 LCN2 BRD4 HNMT OR10K1 FLNA UBA52 GAB2 SH3BP5 PLEK2 POLI STAT2 PLBD2 CDIPT BANF1 HBB IGLV2-14 NCR3 CHKA ADCY2 SERPINB6 TNFRSF14 NTSR1 APOE
CPN1 MYD88 PHF1 UBB DYRK1A RICTOR GUSB PARK7 CFTR IL1B GRM1 IL5 APP YWHAQ IGKV1-17
